Curated Gene Ontology annotations of one organism
Evidence codes: ISS sequence or structural similarity

mitochondrial inner membrane (cellular component, GO:0005743)
- MT-CYB (Cytochrome b): located in, ISS

Organism: Capromys pilorides
